Relations of Saccharomyces cerevisiae RAD1 in curated interaction databases, through Pathway Commons

RAD1 interacts with CCA1 (IntAct) [PMID 10688190]; CCR4 (BioGRID) [PMID 29158339]; CCT8 (IntAct) [PMID 19536198]; FAR1 (IntAct/BioGRID) [PMID 11805837]; GPD1 (IntAct/BioGRID) [PMID 11805837]; GPD2 (IntAct/BioGRID) [PMID 11805837]; GUF1 (IntAct) [PMID 10688190]; LSP1 (IntAct/BioGRID) [PMID 11805837]; MSH2 (BioGRID) [PMID 9826691]; MSI1 (IntAct/BioGRID) [PMID 11805837]; NOP53 (IntAct/BioGRID) [PMID 16554755]; ORC1 (IntAct) [PMID 10688190]; RAD17 (BioGRID) [PMID 16137930]; SEN1 (IntAct/BioGRID) [PMID 11805837]; SLX4 (IntAct/BioGRID) [PMID 11283351, 17636031, 18471978, 18719252, 24753409]; SSA1 (IntAct) [PMID 19536198]; SSA2 (IntAct/BioGRID) [PMID 19536198]; TYW3 (IntAct) [PMID 10688190]; UTP4 (IntAct/BioGRID) [PMID 11805837].
RAD1 is in a complex with SLX4 (IntAct) [PMID 14681455, 27172214].